# neuregulin binding (GO:0038132)

Organism: Mus musculus
Source: miEAA, GO Annotations indirect mature

microRNAs (29):
- mmu-miR-1190
- mmu-miR-129-5p
- mmu-miR-146a-3p
- mmu-miR-148a-3p
- mmu-miR-148b-3p
- mmu-miR-152-3p
- mmu-miR-15a-5p
- mmu-miR-15b-5p
- mmu-miR-16-5p
- mmu-miR-17-5p
- mmu-miR-1894-5p
- mmu-miR-1906
- mmu-miR-1907
- mmu-miR-195a-5p
- mmu-miR-1960
- mmu-miR-1968-5p
- mmu-miR-19b-3p
- mmu-miR-214-3p
- mmu-miR-22-3p
- mmu-miR-322-5p
- mmu-miR-329-3p
- mmu-miR-362-3p
- mmu-miR-409-5p
- mmu-miR-497a-5p
- mmu-miR-5098
- mmu-miR-677-5p
- mmu-miR-761
- mmu-miR-7b-5p
- mmu-miR-883a-5p
